# cingulate gyrus, retrosplenial part, left, superior bank of gyrus

Organism: Homo sapiens
Source: Harmonizome dataset Allen Brain Atlas Adult Human Brain Tissue Gene Expression Profiles
Set type: tissue
Association: gene-tissue associations by differential expression of gene across tissues
Measurement: gene expression by microarray

High expression (326):
PCDHB6 RAC1 FRMD4A ASMT CBX7 PCDHB17P SOHLH2 PTTG3P GOLGA2P3Y TPH1 LINC00342 PTTG2 ELFN2 PTTG1 VTI1B TSHZ2 FAM95C HIC2 H1-6 KCNE3 TMSB4X FGL1 LOC441124 FN3KRP LOC730234
ZFTA ZSCAN10 ATP5MC1P5 LOC284441 HLF COQ4 MCOLN3 GNMT KIAA1143 GPR153 RPSAP52 PSMA3-AS1 FCRL2 ZNF826P SLC6A8 SPAG7 LINC00552 LCE5A CZIB OR52K2 CLDN22 BPNT1 ANKRD20A13P CD53 RGL1
PRSS36 NASP SLC25A26 TAF1D GLP2R CHMP4A WSB1 PIGL RHO LYRM7 ANKRD20A12P LOC100128108 ECPAS CDK1 TMEM244 SNPH LOC441268 COL5A2 HOXC4 ABHD17AP4 SBF1 TRAF3 TTC9 PCDHB8 NLRP2
ANKRD20A5P MAPKAPK5 ZBED11 TRUB2 RNF166 LOC100133150 TRIM41 SPINK9 DNAJC18 CCDC169 SPPL2C TM7SF3 IQCE XIST RPS6KC1 SEC16B ZNF25 HAUS7 OCIAD2 EIF4A1P4 MPHOSPH8 GAR1 DACT3 ZBTB4 ACTL8
ANKRD20A7P GABARAPL3 PCDHB2 SEPTIN7P2 PRB1 LINC00852 ANKRD11 POU3F1 DCTN6 EFR3A GOLGA6L9 COX6A1 LOC493754 MYLIP KDELR3 COL24A1 FAR2P1 UBE2Z PNO1 ACTG1 POU3F3 NSA2 PRPS1 PIP4K2C ARPC1A
RPL23AP7 CYFIP1 ARPC3P3 TFAMP1 LOC100131564 CDKL3 GREM1 MAGEC3 RPF2 GOLGA6L5P MAPKAPK5-AS1 AGAP1 NCKAP1 WNT2B EI24 SPAG16 COL12A1 LOC644563 ZSWIM7 LOC401357 NF2 AZIN2 RP9 MICOS10 DYNC2I1
LOC439951 CSN1S1 KRTAP4-11 ZDHHC23 RAD50 HLA-DQA1 ATG10 DHRS4L2 PCDHB3 EBF4 DCK CNIH3 PSMD11 ENOPH1 FLJ44635 HIGD1A LRRC37A16P AFDN-DT PFKL NSMF DEAF1 ARMC10 CICP22 IST1 SUGT1P3
NPHP4 OR4A47 ZNF575 HPS1 C18orf32 SH3GL3 SDCCAG8 FAM53C TMEM8B BAIAP2-DT SPAM1 LRRC4C RPAIN ATG16L2 ADAMDEC1 FAM24B ESM1 COX4I1 CRCP CLN8 LRIF1 NELFB PAAF1 KRTAP10-11 PAOX
JADE2 DCAF8L2 WNT10A CMTM1 ANKRD36BP1 NTSR1 ARMC9 ATG3 PIGY TOLLIP PPP1R12C PRB2 LINC00937 SH3BGR KEAP1 SCARF2 GOLGA2 NFKBIB NAA20 NXNL2 PHB1 ZCRB1 LOC387820 GRIN3B OR5B17
HRK KLF5 PDXK SLC30A4 SURF1 CLSPN ANKRD20A8P SBSN COLGALT2 PA2G4 ANKRD20A3P CNTNAP3P2 CYCS RNF5P1 ADCY6 FAM86DP TTC3 HDAC11 TMT1B ARIH2 URB1 UTP14C SERGEF NOMO1 CENPV
KATNIP DYRK2 ZBTB9 ANKRD20A9P ZNF85 RP9P CHMP5 TTR NIPSNAP3B ZNF728 TBC1D9B DOHH TTBK1 LOC148413 GPR161 PPA2 SLAMF8 UBE2Q2P1 IQSEC2 DHRS4 OR6V1 PSMA5 EMC4 SERINC1 XIRP1
LIF WIPF3 PKP2 ST13P4 ACSM3 GOLGA8J ITGB2 LOC729722 PCNT CHCHD4 SH3RF1 AHSG LDHC CFAP410 RPSAP15 TPT1P4 EFNB3 HERC2 CCT5 GAS5 PTP4A2 USO1 NUDT9 SLC35E2B WDR41
TGFB3 KCNMB4 DHRS4L1 POPDC3 COPS9 FOXD4L4 CATSPER4 SIDT2 PIGB PTRHD1 MIGA1 DHRS4-AS1 VWDE CA5BP1 STMN4 NPLOC4 HTATIP2 NCAPG2 RPSAP9 POLR2J4 CHRNA1 SETSIP RAB9BP1 NECAB1 CIAO2A
LOC341378

Low expression (823):
ST14 DCAF4L2 PHF7 MMGT1 ARVP6125 HAPSTR1 ADRA2B LGALS7 RIPK1 MTCP1 PRMT6 MIDN CBX8 TMEM207 ELOB UCMA SLC19A1 SDC1 SOX15 DEFA5 NANP LMOD2 TCF7L1 HFE LOC388849
RPRD2 SPIC BTNL10P SPATA6L APOL5 PDE3A OSGIN1 RBPMS CCRL2 TULP2 MMP11 TMPRSS15 RPS4Y2 PLEKHF2 HIPK3 OR4K1 RLN2 FOXD2 GLI1 HELZ PITX2 EDDM3A ZC3H8 ZNF718 KCNJ16
SEPHS1P4 TTTY15 CD70 CEBPG RPS26P11 AJUBA ZNF2 P4HA3 PIAS3 SFRP5 FAM30A EFCAB3 PLD4 TAT OR4F21 LGALS7B GLI4 ACTR8 EGF MCMDC2 APRT OR4C12 NRN1L KLHL30 PLEKHO2
C16orf54 HORMAD1 ZNF570 DDX3Y MINPP1 CNTFR PSD4 CHRNG SNX12 C19orf53 CT47B1 VDR GRTP1 ATP1B2 LINC02908 OR4P4 CHST14 PIK3C2A XPNPEP2 REM2 DCD SLC39A7 PARS2 TMEM132E BTBD17
PGRMC2 USP9Y ASMTL-AS1 ZBTB5 OR2A5 ZAP70 METTL18 TM9SF4 LRRC8A BOC KRT24 LAMB2 CLDN1 NFATC1 LOC730183 CHRNA9 FAM74A1 CCNB2 TRIL KIF4A LAG3 PIGA ZNF558 KCTD11 SLC17A3
SERPINB9P1 RANBP3 OR1L4 VPS18 PPP2R3B PLEKHH2 LOC646870 UBL4B LHX9 SHOX2 SPDYA NRDE2 TRIM65 GATA4 GATA2 SLC16A3 NAIF1 LEKR1 BGLAP DPP9 ABLIM1 SSC5D ZNF423 ZIC3 FAM222B
HSPB1 SPINK6 APOC4 LOC79160 LOC644083 ADAM29 CSMD2 OAS3 FBXO30 POLR1B ALG3 LRIT1 CTU1 UGDH DMBX1 TP53AIP1 SLC35G1 ZNF879 LRP1 TMEM43 WDR70 TEKTL1 CNGA3 PRDM7 NIBAN1
SLC39A8 PYGM S1PR1 ELK3 ZNF610 TNFRSF4 RNF38 DNAI2 NLGN4Y OR52N4 CIBAR2 IMPG1 HNRNPL ZNF229 TRIM21 KLKB1 GPN1 FXYD1 HS3ST3B1 NFIA PLD2 ZNF252P QSOX1 PDE5A EMILIN3
OR2A9P SPATA31C1 PBDC1 ZNF90 NHLH1 PLIN4 HHIPL1 METTL15 WDR75 CITED4 PRSS27 CLIC3 OXLD1 KNCN POM121C PYM1 COL6A1 TENT5B SEC61A1 CUL5 ALKBH7 DEUP1 CRYBG1 AHCYL1 TRAPPC5
RAB38 ZNF735 LURAP1 TLCD1 TERT MCM3 MIA LRRC37A6P SFXN2 PYGO1 TRABD2B LCOR MAGEC2 NOBOX HOXA2 EGFLAM DCAF12 ARSB ZNF285 STT3A LOC729458 FAM151A COPB2 KRT34 MPZL1
OR2A20P CEP162 LOC100268168 S100A4 HBA2 FGF23 VGLL2 GLI2 SDE2 H1-2 CCDC116 TTPA DISP1 GHRH ADRA2A KLF12 SERF2 ANGPTL7 FGFR3 BLM APOE MINAR2 TMEM213 FPGT MAP1LC3B
ELAC1 ZNHIT1 SCGB3A2 STEEP1 DGKK POU2F2 TMEM215 AMDHD1 RGS8 EIF5A TXLNGY ZC3H3 MAGEA5P N4BP1 PRELID3A LOC646719 CHD6 RIPPLY3 TRPM3 CYP2F1 ADGRF5P1 USP29 FST IGFBP4 GPR75
SNX20 RBMY1A1 SYNE3 MRPS27 PAPOLG ZBTB42 ODAM CBX5 CUTALP ELOVL2 GPR35 SLC26A2 CAPZA1 SUSD2 FGA S100A16 TBC1D10A GSDMD RAB20 ORC2 AP1G1 FBXL3 SLC39A12-AS1 USHBP1 PCDHGC3
LOC390705 TMTC3 FBXW8 EOMES COLEC11 GLRA1 LOC100128361 FOXN3-AS1 ICAM3 MYLK2 UTP23 RRP36 TAF9B TNNI2 MYORG NUDT13 FRAT2 SP3 LMNTD2 PTPMT1 ZNF30 SYCE3 ZFP3 CBX2 SRPX2
TST FREM3 RHBDF1 SLC4A4 CBL GIP HEATR1 C1orf54 TRIB1 NRK GPR39 UBTD1 CREBRF C8orf58 CATSPERE SDC2 LYPD1 MC3R TEKTIP1 PRRG2 SCRN1 SLC46A2 FGF2 TONSL AUTS2
CROT GPRC5C IRF6 ZBTB46 PABPC4L TBX21 C1QTNF9B TET1 GSTP1 BATF2 RPN2 LSMEM2 FN3K CTAGE15 ADAMTS7P3 EID3 AP1M2 HSF1 H2AC16 CCNT1 MYCBPAP TMX1 CNGA1 CRIPT TIGD5
ALDH16A1 HCAR3 SLC19A4P KIF26B ZNF195 CDHR5 NOTCH2NLA TRAPPC14 LOC400553 ANAPC1 PCK2 NUCB1 FAM216B ZIK1 STT3B TMSB4Y RPS6KA6 SLC26A5 HID1 DNM1P46 ATG12 FNDC3B KLF2 SLC13A5 KHSRP
ELMO3 DARS1 PLEKHG7 CT45A3 SMURF2 FLJ45079 TTTY3B PPP1R10 MAB21L1 LFNG MYL2 INTS12 SLC25A21 NPR2 CHPF ZNF93 ZSWIM6 OCLM FYB2 LOC401913 MACC1 FAM13B TRAPPC3L ARHGAP11A ACOX2
SLC52A2 KAT2B OR10Q1 VCF1 TBX3 PLA2G5 C1orf74 EFCC1 PRICKLE3 LINC00472 FAM182B RAB8A LRRC4B POLR2J2 CRYBG2 GPR52 SIGLEC7 LOC100240735 NKD1 FSTL5 GALNT5 ERCC2 RBPMS2 ZG16B GPAM
ARHGEF35 CYGB FAM86C2P PEX6 RUVBL1 VSTM5 COL22A1 CDR1 PDP2 POU4F1 LOC401010 LOC100132306 TIRAP PML CACTIN LINC03042 SLC2A10 DPF3 ARHGEF1 MARVELD2 DCXR AK1 SALL4 MAPK4 PLSCR4
CCDC121 SENP8 ZBTB10 FOXL2 TAB2 OTP UVSSA TAS2R46 KRT6C KLF11 H1-4 CHDH ACTBL2 GLIS3-AS1 TMOD4 POFUT3 SDC4 RBBP8NL FGF10 LINC02078 HBA1 PCDHGA4 COPS2 MIER2 HBG2
THBS1 KRTAP17-1 SSBP2 OBSCN MCC HES5 BANF1 GMDS ANKMY1 ZNF556 FAM120C C9orf43 CD48 EDEM2 FGFBP2 CS COPG2 SELE DENND2D ACTRT3 LRIG1 KLF4 STAT5B ZNF790 TXNRD1
GASK1A KDM5D RABAC1 TPTE2P3 NCK1 HOXA3 RAB30 EIF4E2 GLYATL1 CKAP4 RFX2 GPR173 SLMAP TMEM238 ACACB C10orf53 CNIH4 MYOM1 LINC01144 PDCD4-AS1 ZNF268 NBR2 APOA5 H3C10 PGCKA1
INTS14 HEY1 ZNF542P NPEPPS FTO SMARCE1 RFX7 FGF21 DCAF8L1 BTG2 TTC12 TAF5L PPP1R3D ORAI1 MYL5 STIMATE RHOB H2AC17 CASZ1 TMEM220 TRIM8 POFUT1 SPATA31G1 LINC00471 LAMA5
ZDHHC2 IL33 NRTN SLC12A1 RUFY1 ARHGAP5-AS1 ZMYM4 FHDC1 RECK MARVELD1 ETV3 ADIG SLC22A6 TFAP2A VMAC ZFY AGT RWDD2B ZNF385A WWOX TMPRSS12 LOC730101 LGALS13 PLIN5 TES
KRTAP4-5 ZNF157 OTX2 RNPEP RAB34 EHMT1 MICALL2 TRIM13 SERPINH1 MLPH RBM22 CXCL11 BCL6B CSAG3 GLYCTK FARP2 ACTG2 SVIL TRIM39 TIMCCP1 CNOT12 SIKE1 AMH IL21R CNOT4
NLGN4X ALAS2 SLC39A9 ZNF35 FAM201B SMO TAF1L LITATS1 MYL7 PTPN23 ARID1B GATC GRIN2C MED25 BEND7 ARK2N ZNF275 KCNK13 ZNF672 MAP2K7 MSANTD4 PFKFB3 CEACAM4 EPHX1 CA8
KDELR1 FMO5 ARHGAP31 BMPR1B H4C11 TDRG1 ONECUT1 ARID4A TSLIG2 BTNL2 CNN3 CXCR4 MKI67 FEM1C KDM8 TXLNA GPR4 AIFM2 CALCB SMCP LINC01556 FIP1L1 PLCB4 PSD2 CASP14
ZC3H14 AFAP1L2 H3C4 ZNF572 NUDT7 SV2C APLP2 NT5C2 HSF2BP OSBPL7 VIPAS39 IGFBP1 PIGW LRRN1 GZMH KLF7 GALR2 PRODH2 XPO4 H4C13 PRLH TOB1 SAMD9L OS9 DTX2
EN1 GLYATL2 ALPI CTBS EVC LOC90246 ITGB1BP2 ARHGEF26 ACADVL UNCX STARD4 IFNLR1 LOC100289361 CPSF7 TMPRSS9 ZNF318 TCF3 PPDPF SHPK CSNK1D B4GALNT2 SCNN1G MMP25 XPR1 IL38
SPMIP8 ORMDL1 TEDC2 FKBP6 RNF19B TMEM234 NDRG2 ZNF334 ABCD2 TMEM97 CCDC125 SCP2D1-AS1 SPC24 C12orf56 LINC00470 NOB1 LOC400590 COL1A2 ZNF687 TYMP MED4 SPRY3 TP53I13 RAB39B CALR
TTC23 SPATA24 GH1 NDUFB7 EDNRB SPRYD4 RECQL TTTY14 ZNF57 ERLIN2 GALNT12 LTB BIVM LEPR RTP2 DCTN4 TM9SF3 XAB2 TBC1D10C TUBB2B AMHR2 PHKA1 DMPK GATA3 VIL1
LINC00938 SLC36A4 VSIG10 PMS2P5 ANO8 PROSER2 IRF2BPL LNPEP BRIX1 COX4I2 TRIP6 PNRC2 TMEM267 CLYBL EIF1AY HROB TIGD2 FBXW10B S100A2 OSBP ACTRT2 NUFIP2 TADA1
